Organism: Homo sapiens
Source: ChEA3 tissue library, other lower GI
Content: genes co-expressed with the factor in samples of this tissue

Co-expressed genes (300):
RP1-140J1.4, RP5-1132H15.3, AC009299.5, HOXA10-HOXA9, EIF4A1P2, KRT18P3, KRT18P47, YWHAZP7, HNRNPA3P5, LHFPL7, FKBP4P6, ABCD1P2, GAPDHP29, IGKV1D-42, CAPZA3, RP1-102E24.6, RP11-2H8.3, EIF4EP2, RPL12P33, CCND3P2, RP11-512M8.5, RP5-1119A7.11, RP11-104C4.6, RP4-597N16.1, NTSR2,
RP11-2G17.1, RP11-467I20.5, CCT7P2, SPDYE3, SLC25A15P2, KRT8P49, AC104076.2, PSMC1P2, RP11-478B9.2, ANKRD7, C4orf51, POU5F1P5, RP11-729L2.2, RNF17, ALG1L9P, AC018892.9, TVP23CP2, LKAAEAR1, DRD2, RP11-251G23.2, MRM3, RPL35P4, RP11-176H8.3, SLC22A9, OR2A3P,
TRBV20-1, RP5-892G5.2, RPL3P7, UBE2MP1, ANKRD13C-DT, AC013262.1, NFKBIE, PCDHA5, RPL23AP57, LOC440461, RP11-36C20.1, RPL29P22, TRAF2, RP3-378P9.2, PRR5-ARHGAP8, PTMAP1, H4C12, YTHDF1P1, ABCC11, CTD-2073O6.1, TMSB4XP2, CAMP, ADH7, PEX39, OOEP,
KRT17P2, DOC2A, BTBD18, RP11-546M4.1, SMIM43, AC138645.2, RPL23AP35, RPL26P35, RPL19P13, VGLL1, RPL5P10, RPL21P39, TXNP4, RPS19P3, KIF17, RAC1P3, RPS3AP41, PMS2P10, RPL12P27, MIX23P3, ENKD1, HES7, VENTXP4, RP11-685B14.1, B9D2,
IL19, RP11-218F4.2, RP11-793H13.10, CXCL17, KRT18P9, UBIAD1, TIMCC, WFIKKN1, KPTN, RP11-231P20.2, RP11-362F19.2, POLL, RP11-671E7.1, GRIN1, OR7C1, CTD-2132N18.3, KIF4B, MIEN1, CH17-270A2.2, RP11-5A19.5, EEF1B2P3, RPL30P11, MAD1L1, MVB12A, GCM1,
SPATC1L, SHISAL2B, AC002310.11, NICOL1, HMGN3, ZNF341, MTND4LP5, MRPL54, RPS4XP20, INHA, CTC-559E9.13, AL360294.1, GRIN3B, MARCHF10, THAP7, RP11-599B13.6, GRAPL, SURF2, RAP2CP1, KRT8P42, POLD3, CHRNE, RP5-994D16.12, JMJD7, DMC1,
RP11-561C5.4, RP11-333E13.4, GAREM2, C1orf53, RP11-706O15.8, BOLL, RPL21P112, PAOX, RP11-244J10.1, RPL7AP15, MTCO3P13, TEDC1, GPR152, ABC12-47043100G14.2, ABC8-43014700C16.1, ABC9-43961700F1.1, ABHD17AP7, AC004074.4, AC004866.1, AC004911.2, AC005042.1, AC005176.3, AC005626.3, AC006070.12, AC006133.3,
AC006335.10, AC006335.6, AC006366.3, AC006499.9, AC006548.26, AC006989.2, AC007274.2, AC007274.5, AC007322.1, AC007322.3, AC007322.5, AC007322.7, AC007742.3, AC007967.3, AC008173.1, AC008622.1, AC008641.1, AC008746.9, AC008984.5, AC009121.1, AC009161.1, LINC03052, AC009237.4, AC009237.6, AC009480.4,
AC009491.1, AC009892.2, AC009945.4, AC009947.2, AC009947.5, AC009969.1, AC010086.5, AC010141.4, AC010141.6, AC010141.8, AC010154.2, AC010468.3, AC010518.2, AC010518.3, AC011233.2, AC011380.1, AC012078.2, AC012363.1, AC013403.13, AC013442.1, AC015818.6, AC016734.1, AC017019.1, AC017080.1, AC018880.2,
AC018892.8, AC018902.1, AC022210.1, AC023274.4, AC026449.1, AC027124.3, AC037482.2, AC053503.2, AC055866.1, AC063956.1, AC063956.2, AC069157.1, AC069499.1, AC073130.2, AC073143.1, AC073987.2, AC074033.1, AC078974.2, AC079150.2, AC079907.1, AC083939.1, AC087499.8, AC087651.2, AC090955.5, AC091304.1,
AC092578.1, AC097463.2, AC097499.2, AC098784.1, AC103563.3, AC103563.6, AC104581.1, AC105009.1, AC105443.2, AC106883.1, AC107399.1, AC109638.1, AC112719.1, AC114755.2, AC114814.2, AC126407.1, AC127391.3, AC133104.2, AC136352.1, AC137675.1, AC139712.1, AC140725.8, ACTR3BP6, AE000659.41, AF196972.10,
AF228730.5, AF254982.2, AF277315.19, AGPAT5P1, AKR1B1P4, AL031601.4, AL049872.1, AL050303.12, AL133475.1, AL135842.1, AL138751.1, AL158839.1, AL162151.3, AL162426.1, AL356135.1, AP000350.8, AP000351.4, AP000457.2, AP001342.1, AP001888.1, AP006288.1, ARF4P3, ARL2BPP10, ART2BP, ATG4AP1

Transcription factor: TBPL2 (TATA-box binding protein like 2)
